# Niemann-Pick disease

Organism: Rattus norvegicus
Source: Alliance of Genome Resources disease annotations
Evidence codes: IEA electronic annotation

A sphingoliidosis characterized by the accumulation of the lipid sphingomyelin in lysosomes in cells.

Associated genes (4):
- Npc1 (NPC intracellular cholesterol transporter 1): implicated via orthology, IEA based on NCR1 (Sce), Npc1 (Mmu), Npc1a (Dme), ncr-1 (Cel), ncr-2 (Cel
- Npc1l1 (NPC1 like intracellular cholesterol transporter 1): implicated via orthology, IEA based on NCR1 (Sce), ncr-1 (Cel)
- Npc2 (NPC intracellular cholesterol transporter 2): implicated via orthology, IEA based on NPC2 (Hsa), Npc2 (Mmu), Npc2a (Dme), Npc2b (Dme)
- Smpd1 (sphingomyelin phosphodiesterase 1): implicated via orthology, IEA based on Smpd1 (Mmu); IEA based on SMPD1 (Hsa)

Identifier: DOID:14504
Synonyms: lipoid histiocytosis; Niemann Pick diseases; sphingomyelinase deficiencies; sphingomyelinase deficiency; sphingomyelinase deficiency disease; sphingomyelin lipidosis
Parent terms: is a sphingolipidosis; is a non-Langerhans-cell histiocytosis
Child terms with annotated genes: Niemann-Pick disease type A (1); Niemann-Pick disease type B (1); Niemann-Pick disease type C1 (2); Niemann-Pick disease type C2 (1)
